microRNA set: RAB34
Species: Homo sapiens
Database: miEAA, miRTarBase mature

microRNAs (34):
- hsa-let-7c-5p
- hsa-miR-1-3p
- hsa-miR-124-3p
- hsa-miR-130a-3p
- hsa-miR-130b-3p
- hsa-miR-142-5p
- hsa-miR-148a-3p
- hsa-miR-148b-3p
- hsa-miR-152-3p
- hsa-miR-155-5p
- hsa-miR-198
- hsa-miR-19a-3p
- hsa-miR-19b-3p
- hsa-miR-301a-3p
- hsa-miR-301b-3p
- hsa-miR-30a-5p
- hsa-miR-3666
- hsa-miR-4295
- hsa-miR-454-3p
- hsa-miR-4685-5p
- hsa-miR-4697-3p
- hsa-miR-516b-5p
- hsa-miR-518c-5p
- hsa-miR-5590-3p
- hsa-miR-6507-3p
- hsa-miR-6796-3p
- hsa-miR-6837-5p
- hsa-miR-6894-5p
- hsa-miR-7113-5p
- hsa-miR-7154-3p
- hsa-miR-765
- hsa-miR-766-5p
- hsa-miR-9-5p
- hsa-miR-93-3p
